Organism: Homo sapiens
Source: Orphanet rare diseases and associated genes

Associated genes (1):
- FLNA (filamin A): disease-causing germline mutation(s) (loss of function), PMID:26804200 PMID:26686323

Disease: X-linked keloid scarring-reduced joint mobility-increased optic cup-to-disc ratio syndrome
A rare genetic disease characterized by congenital contractures of the distal interphalangeal joints, progressive stiffness of the shoulders and neck, keloid scarring, increased optic cup-to-disc ratio, and renal stones. Additional reported features include arthritis, osteoporosis, hypoplastic flexion creases, clinodactyly, anxiety, and facial dysmorphism (such as sloping forehead, prominent supraorbital ridges, downslanting palpebral fissures, prominent ears, and high arched palate). Female carriers exhibit a variable, milder phenotype.
Identifier: ORPHA:482606
Parent terms: is a Other genetic epidermal disease; is a Syndromic hereditary optic neuropathy; is a Other epidermal disorder
